Organism: Homo sapiens
Source: PanelApp Australia gene panels (green: diagnostic grade; amber: borderline; red: low evidence) (part 4 of 5)

Genes on the panel, continued:
- OPHN1: green, (x-linked; Mental retardation, X-linked, with cerebellar hypoplasia and distinctive facial appearance, MIM#300486) PMID:20528889 PMID:9582072
- EFTUD2: green, (monoallelic; Mandibulofacial dysostosis, Guion-Almeida type, MIM#610536) PMID:22305528 PMID:19334086
- PPT1: green, (biallelic; Ceroid lipofuscinosis, neuronal, 1, MIM# 256730; MONDO:0009744) PMID:7637805 PMID:9425237
- PEX12: green, (biallelic; Peroxisome biogenesis disorder 3A (Zellweger) - MIM#614859; Peroxisome biogenesis disorder 3B - MIM#266510)
- GBX1: red, (monoallelic; Neurodevelopmental disorder, MONDO:0700092, GBX1-related) PMID:40519143
- PIGK: green, (biallelic; Neurodevelopmental disorder with hypotonia and cerebellar atrophy, with or without seizures, MIM# 618879) PMID:32220290
- RNU4ATAC: green, (biallelic; Microcephalic osteodysplastic primordial dwarfism, type I (MIM# 210710); Roifman syndrome (MIM# 616651)) PMID:23794361 PMID:26522830
- EML1: green, (biallelic; Band heterotopia (MIM# 600348)) PMID:31710781
- PLXNC1: red, (monoallelic; Malformations of cortical development)
- SPEN (spen family transcriptional repressor): amber, (monoallelic; Radio-Tartaglia syndrome MIM#619312)
- RNF113A: green, (x-linked; Trichothiodystrophy 5, nonphotosensitive, MIM#300953) PMID:25612912 PMID:31880405
- ADRA2B: red, (unknown; Cortical myoclonus and epilepsy) PMID:31664034 PMID:24114805
- AMACR: green, (biallelic; Alpha-methylacyl-CoA racemase deficiency, MIM# 614307) PMID:35428665 PMID:21576695
- PRODH: amber, (biallelic; Hyperprolinemia, type I, MIM# 239500; Proline oxidase deficiency) PMID:17412540 PMID:12217952
- DNAJC5: green, (monoallelic; Ceroid lipofuscinosis, neuronal, 4 (Kufs type), MONDO:0008083) PMID:22978711 PMID:21820099
- TPP1: green, (biallelic; Ceroid lipofuscinosis, neuronal, 2, MIM# 204500; MONDO:0008769) PMID:9295267 PMID:18684116
- CCM2: red, (monoallelic; Cerebral cavernous malformations-2, MIM#603284) PMID:32702807
- PIGQ: green, (biallelic; Epileptic encephalopathy, early infantile, 77, MIM#	618548) PMID:25558065 PMID:24463883
- GABRA5: green, (monoallelic; Epileptic encephalopathy, early infantile, 79; OMIM #618559) PMID:31056671 PMID:29961870
- SLC1A4: green, (biallelic; Spastic tetraplegia, thin corpus callosum, and progressive microcephaly, MIM#	616657; MONDO:0014725) PMID:29989513 PMID:27193218
- FASTKD2: green, (biallelic; Mitochondrial complex IV deficiency, MIM#220110) PMID:18771761 PMID:28499982
- MBD5 (methyl-CpG binding domain protein 5): green, (monoallelic; Mental retardation, autosomal dominant 1, MIM# 156200; MONDO:0007974) PMID:18812405 PMID:21981781
- SGSH: green, (biallelic; Mucopolysaccharidosis type IIIA (Sanfilippo A), 252900) PMID:21061399 PMID:30593151
- TBC1D2B: green, (biallelic; Neurodevelopmental disorder with seizures and gingival overgrowth (NEDSGO), MIM#619323; Global developmental delay) PMID:32623794
- DDX39B: green, (monoallelic; neurodevelopmental disorder MONDO:0700092, DDX39B-related) PMID:39918047
- PPP1R3F: amber, (x-linked; Neurodevelopmental Disorder, MONDO:0700092,PPP1R3F-related) PMID:37531237
- MMS19: red, (biallelic; Neurodegenerative disease, MONDO:0005559, MMS19-related) PMID:38411040
- PNKP: green, (biallelic; Microcephaly, seizures, and developmental delay, MIM#	613402) PMID:31436889 PMID:31707899
- CDK13: green, (monoallelic; Congenital heart defects, dysmorphic facial features, and intellectual developmental disorder MIM#617360)
- LARS1: green, (biallelic; Infantile liver failure syndrome 1, MIM# 615438; Seizures) PMID:32699352
- FUCA1: green, (biallelic; Fucosidosis, MIM# 230000; MONDO:0009254) PMID:10094192
- HCN4: red, (monoallelic; {Epilepsy, idiopathic generalized, susceptibility to, 18}, MIM#	619521) PMID:30127718 PMID:29588962
- SGCE: green, (monoallelic; Dystonia-11, myoclonic, MIM# 159900) PMID:15389977 PMID:12821748
- ADSL: green, (biallelic; Adenylosuccinase deficiency MIM#103050) PMID:1302001 PMID:22180458
- PAH: green, (biallelic; Phenylketonuria, MIM#261600)
- EMC1: green, (monoallelic; Neurodevelopmental disorder, MONDO:0700092, EMC1-related) PMID:35234901 PMID:26942288
- CCDC186: green, (biallelic; Neurodevelopmental disorder, MONDO:0700092, CCDC186-related) PMID:33259146 PMID:37569695
- MANBA: amber, (biallelic; Mannosidosis, beta, MIM#248510) PMID:12468273 PMID:22369051
- WARS2: green, (biallelic; Neurodevelopmental disorder, mitochondrial, with abnormal movements and lactic acidosis, with or without seizures, MIM#617710) PMID:29783990 PMID:28236339
- AP4B1: green, (biallelic; Spastic paraplegia 47, autosomal recessive, MIM# 614066) PMID:21620353 PMID:22290197
- PARS2: green, (biallelic; Epileptic encephalopathy, early infantile, 75, MIM#	618437) PMID:29410512 PMID:28077841
- TBC1D20: amber, (biallelic; Warburg micro syndrome 4, MIM#615663) PMID:24239381
- FBXO11: green, (monoallelic; Intellectual developmental disorder with dysmorphic facies and behavioral abnormalities, 618089) PMID:30057029 PMID:29796876
- GABRB1: green, (monoallelic; Epileptic encephalopathy, early infantile, 45, MIM#	617153) PMID:23934111 PMID:27273810
- HIVEP2: green, (monoallelic; Intellectual developmental disorder, autosomal dominant 43, MIM#	616977) PMID:27003583
- BTD: green, (biallelic; Biotinidase deficiency, MIM 253260) PMID:10801053 PMID:12359137
- UBE2A: green, (x-linked; Intellectual developmental disorder, X-linked syndromic, Nascimento type 300860) PMID:24053514 PMID:16909393
- PEX1: green, (biallelic; Peroxisome biogenesis disorder 1A (Zellweger) 214100) PMID:26387595
- TSC1: green, (monoallelic; Tuberous sclerosis 1, MIM# 191100)
- ATP1A3: green, (monoallelic; ATP1A3-associated neurological disorder, MONDO:0700002)
- PIK3C2B: amber, (monoallelic; familial partial epilepsy - MONDO#0017704)
- TSEN15: amber, (biallelic; Pontocerebellar hypoplasia, type 2F MIM#617026)
- SLC32A1: green, (monoallelic; Generalized epilepsy with febrile seizures plus, type 12, MIM# 620755; Developmental and epileptic encephalopathy 114, MIM# 620774) PMID:34038384 PMID:36073542
- MAPK8IP3: amber, (monoallelic; Neurodevelopmental disorder with or without variable brain abnormalities MIM#618443)
- WAC: green, (monoallelic; Desanto-Shinawi syndrome MIM#616708)
- TUBA8: red, (biallelic; Cortical dysplasia, complex, with other brain malformations 8, MIM#613180) PMID:31481326 PMID:19896110
- CTU2: green, (biallelic; Microcephaly, facial dysmorphism, renal agenesis, and ambiguous genitalia syndrome, MIM#618142) PMID:33559988
- EPG5: green, (biallelic; Vici syndrome, MIM# 242840) PMID:23222957 PMID:26917586
- UGDH: green, (biallelic; Epileptic encephalopathy, early infantile, 84 - MIM #618792) PMID:32001716
- GRIA1: green, (monoallelic; Intellectual developmental disorder, autosomal dominant 67, MIM# 619927) PMID:35675825 PMID:38890806
- MFF: green, (biallelic; Encephalopathy due to defective mitochondrial and peroxisomal fission 2, MIM# 617086) PMID:22499341 PMID:26783368
- CCND2: red, (monoallelic; Megalencephaly-polymicrogyria-polydactyly-hydrocephalus syndrome 3 MIM#615938)
- ARX: green, (x-linked; Epileptic encephalopathy, early infantile, 1 MIM#308350; Hydranencephaly with abnormal genitalia MIM#300215) PMID:14722918 PMID:19738637
- RUSC2: amber, (biallelic; Mental retardation, autosomal recessive 61, MIM#	617773) PMID:27612186
- SCN9A: red, (monoallelic; {Dravet syndrome, modifier of} MIM#607208; Epilepsy, generalized, with febrile seizures plus, type 7 MIM#613863) PMID:19763161 PMID:29500686
- TRAPPC2L: red, (biallelic; Encephalopathy, progressive, early-onset, with episodic rhabdomyolysis, 618331) PMID:30120216 PMID:32843486
- CSMD2: red, (biallelic; Focal epilepsy - MONDO:0005384, CSMD2-related) PMID:31068362
- WDR45: green, (x-linked; Neurodegeneration with brain iron accumulation 5, MIM# 300894; Rett syndrome) PMID:23176820 PMID:30842224
- CACNA1B: green, (biallelic; Neurodevelopmental disorder with seizures and nonepileptic hyperkinetic movements, MIM#	618497) PMID:30982612
- IQSEC2: green, (x-linked; Intellectual developmental disorder, X-linked 1, MIM# 309530; Neurodevelopmental disorder, X-linked, with poor or absent speech and behavioral abnormalities, MI) PMID:31415821 PMID:20473311
- CACNB4: amber, (monoallelic; {Epilepsy, idiopathic generalized, susceptibility to, 9}	607682; {Epilepsy, juvenile myoclonic, susceptibility to, 6}	607682) PMID:10762541 PMID:35813387
- KCNJ3: amber, (monoallelic; Epilepsy (MONDO#0005027), KCNJ3-related)
- SLC2A1: green, (both monoallelic and biallelic; GLUT1 deficiency syndrome 1, infantile onset, severe, 606777; GLUT1 deficiency syndrome 2, childhood onset, 612126) PMID:18451999 PMID:20129935
- OTUD6B: green, (biallelic; Intellectual developmental disorder with dysmorphic facies, seizures, and distal limb anomalies, OMIM #617452) PMID:28343629 PMID:32924626
- ASPNAT: red, (biallelic; N-acetylaspartate deficiency - MIM#614063) PMID:11310630 PMID:19807691
- DHDDS: green, (both monoallelic and biallelic; Developmental delay and seizures with or without movement abnormalities, MIM#617836; Congenital disorder of glycosylation, MIM#613861) PMID:29100083 PMID:27343064
- PREP (prolyl endopeptidase): amber, (biallelic; Neurodevelopmental disorder (MONDO:0700092), PREP-related) PMID:42362369
- HSPD1: green, (biallelic; Leukodystrophy, hypomyelinating, 4, MIM# 612233) PMID:18571143 PMID:27405012
- TBCD: green, (biallelic; Encephalopathy, progressive, early-onset, with brain atrophy and thin corpus callosum, MIM#617193) PMID:27666370 PMID:27666374
- PRICKLE2 (prickle planar cell polarity protein 2): amber, (monoallelic; Neurodevelopmental disorder MONDO:0700092, PRICKLE2-related) PMID:34092786 PMID:21276947
- CHD3: green, (monoallelic; Snijders Blok-Campeau syndrome, MONDO:0032600)
- SOX10: green, (monoallelic; PCWH syndrome MIM#609136) PMID:29792164 PMID:35725288
- TRPM6: green, (biallelic; Hypomagnesemia 1, intestinal, MIM#602014)
- ASTN1: green, (biallelic; Neurodevelopmental disorder (MONDO:0700092), ASTN1-related) PMID:41544630 PMID:29706646
- THAP12: red, (monoallelic; Neurodevelopmental disorder, MONDO:0700092, THAP12-related)
- CCT6A: amber, (monoallelic; neurodevelopmental disorder MONDO:0700092, CCT6A-related) PMID:39480921
- WDTC1: amber, (monoallelic; Neurodevelopmental disorder MONDO:0700092, WDTC1-related) PMID:41793087
- CHRNB2: green, (monoallelic; Epilepsy, nocturnal frontal lobe, 3, MIM# 605375) PMID:11062464 PMID:11104662
- PIGO: green, (biallelic; Hyperphosphatasia with mental retardation syndrome 2, MIM# 614749, MONDO:0013882) PMID:22683086 PMID:31698102
- PIGW: green, (biallelic; Glycosylphosphatidylinositol biosynthesis defect 11, MIM# 616025) PMID:24367057 PMID:27626616
- DEPDC5: green, (both monoallelic and biallelic; Epilepsy, familial focal, with variable foci 1 MIM#604364; Developmental and epileptic encephalopathy 111, MIM#	620504) PMID:31444548 PMID:23542697
- KAT8: green, (monoallelic; Intellectual disability; seizures) PMID:31794431
- STX1A: green, (both monoallelic and biallelic; neurodevelopmental disorder MONDO#0700092, STX1A-related) PMID:37029317 PMID:36564538
- ADGRL1 (adhesion G protein-coupled receptor L1): amber, (monoallelic; Developmental delay, behavioral abnormalities, and neuropsychiatric disorders, MIM# 620065)
- NDUFAF3: amber, (biallelic; Mitochondrial complex I deficiency, MIM#252010)
- CSNK1E: red, (monoallelic; Developmental and epileptic encephalopathy, MONDO:0100062, CSNK1E-related) PMID:30488659 PMID:40751262
- ADPRS: green, (biallelic; Neurodegeneration, childhood-onset, stress-induced, with variable ataxia and seizures (MIM#618170)) PMID:30100084 PMID:30401461
- ABAT: green, (biallelic; GABA-transaminase deficiency, MIM#613163) PMID:10407778 PMID:20052547
- DDIAS: red, (biallelic; Neurodevelopmental disorder, MONDO:0700092) PMID:42636811
- FRRS1L: green, (biallelic; Developmental and epileptic encephalopathy, 37 MONDO:0014859) PMID:27236917 PMID:27239025
- MMADHC: green, (biallelic; Homocystinuria, cblD type, variant 1 MIM#277410; Methylmalonic aciduria and homocystinuria, cblD type MIM#277410) PMID:27604308 PMID:18385497
- NUS1: green, (monoallelic; Mental retardation, autosomal dominant 55, with seizures, MIM# 617831) PMID:31656175 PMID:29100083
- KCNIP4 (potassium voltage-gated channel interacting protein 4): red, (unknown; seizures; epilepsy) PMID:33826137
- TLK2: amber, (monoallelic; Intellectual developmental disorder, autosomal dominant 57	MIM#618050) PMID:37662408 PMID:31558842
- SUCLG1: amber, (biallelic; Mitochondrial DNA depletion syndrome 9 (encephalomyopathic type with methylmalonic aciduria), MIM#245400) PMID:26475597 PMID:27484306
- TNK2: amber, (biallelic; severe infantile onset epilepsy) PMID:27977884 PMID:23686771
- GABRG1: red, (monoallelic; developmental and epileptic encephalopathy MONDO:0100062)
- ANK2: green, (monoallelic; Complex neurodevelopmental disorder, MONDO:0100038, ANK2-related)
- ZNF526: green, (biallelic; Dentici-Novelli neurodevelopmental syndrome, MIM# 619877) PMID:21937992 PMID:25558065
- BSN: green, (both monoallelic and biallelic; Neurodevelopmental disorder (MONDO:0700092), BSN-related)
- KCNT2: green, (monoallelic; Epileptic encephalopathy, early infantile, 57, MIM#617771; Developmental and epileptic encephalopathy) PMID:29069600 PMID:29740868
- PPIL1: green, (biallelic; Pontocerebellar hypoplasia, type 14, MIM# 619301; microcephaly) PMID:33220177
- ETHE1: green, (biallelic; Ethylmalonic encephalopathy , MIM#602473) PMID:14732903 PMID:28933811
- TRA2B: green, (monoallelic; Ramond-Elliott neurodevelopmental syndrome, MIM# 621421)
- KLHL20 (kelch like family member 20): green, (monoallelic; Neurodevelopmental disorder with early-onset seizures, facial dysmorphism, and behavioral abnormalities, MIM# 621390)
- HCN2: green, (both monoallelic and biallelic; Generalized epilepsy with febrile seizures plus, type 11, MIM#	602477; Febrile seizures, familial, 2, MIM# 602477) PMID:40468825 PMID:22131395
- HMGCL: green, (biallelic; HMG-CoA lyase deficiency, MIM# 246450) PMID:8617516
- EMX2: red, (monoallelic; Schizencephaly, MIM# 269160) PMID:8528262 PMID:9359037
- ATP6V1A: green, (both monoallelic and biallelic; Epileptic encephalopathy, infantile or early childhood, 618012; Cutis laxa, type IID, 617403) PMID:29668857 PMID:28065471
- TMEM70: amber, (biallelic; Mitochondrial complex V (ATP synthase) deficiency, nuclear type 2, MIM#614052) PMID:18953340 PMID:21147908
- TREM2: green, (biallelic; Polycystic lipomembranous osteodysplasia with sclerosing leukoencephalopathy 2 MIM#618193) PMID:24910390
- EP400: green, (biallelic; neurodevelopmental disorder with or without early-onset generalized epilepsy - MONDO:0030930) PMID:39708813
- GAD1: green, (biallelic; Developmental and epileptic encephalopathy 89, MIM# 619124) PMID:32282878
- RAB3GAP1 (RAB3 GTPase activating protein catalytic subunit 1): amber, (biallelic; Warburg micro syndrome 1, MIM#600118) PMID:20512159
- TUBB4A: green, (monoallelic; Leukodystrophy, hypomyelinating, 6, OMIM # 612438) PMID:24850488 PMID:23582646
- AKT1 (AKT serine/threonine kinase 1): green, (other; Proteus syndrome, somatic, MIM# 176920) PMID:21793738
- TRAF7: green, (monoallelic; Cardiac, facial, and digital anomalies with developmental delay, MIM#618164) PMID:29961569 PMID:27479843
- LMNB1: amber, (monoallelic; Global developmental delay; Intellectual disability) PMID:32910914
- ASPA: green, (biallelic; Canavan disease MIM#271900; disorder of amino acid metabolism) PMID:8252036 PMID:8023850
- FBXO28: green, (monoallelic; Developmental and epileptic encephalopathy 100, MIM# 619777) PMID:33280099
- UFM1: green, (biallelic; Leukodystrophy, hypomyelinating, 14, MIM# 617899) PMID:28931644 PMID:29868776
- MDGA2: green, (biallelic; Developmental and epileptic encephalopathy 122, MIM# 621608) PMID:40168357
- B3GALNT2 (beta-1,3-N-acetylgalactosaminyltransferase 2): green, (biallelic; Muscular dystrophy-dystroglycanopathy (congenital with brain and eye anomalies), type A, 11 MIM#615181)
- RHOBTB2: green, (both monoallelic and biallelic; Epileptic encephalopathy, early infantile, 64, MIM#618004) PMID:29768694 PMID:29276004
- SEMA6B (semaphorin 6B): green, (monoallelic; Progressive myoclonic epilepsy) PMID:32169168
- KCNJ4: green, (monoallelic; Neurodevelopmental disorder, MONDO:0700092, KCNJ4-related) PMID:41830586
- BET1: red, (biallelic; Muscular dystrophy, congenital, with rapid progression, MIM# 254100) PMID:34779586
- TUBA1A: green, (monoallelic; Lissencephaly 3, MIM# 611603)
- PIK3R2: green, (monoallelic; Megalencephaly-polymicrogyria-polydactyly-hydrocephalus syndrome 1, MIM# 603387) PMID:22729224 PMID:23745724
- GAMT: green, (biallelic; Cerebral creatine deficiency syndrome 2 MIM#612736; Disorders of creatinine metabolism) PMID:27604308 PMID:8651275
- DHFR: amber, (biallelic; Megaloblastic anemia due to dihydrofolate reductase deficiency, MIM# 613839) PMID:21310276 PMID:21310277
- ZMYND8: green, (monoallelic; Neurodevelopmental disorder, MONDO:0700092, ZMYND8-related; Delayed speech and language development) PMID:35916866 PMID:32530565
- ST3GAL3: amber, (biallelic; Epileptic encephalopathy, early infantile, 15 , MIM#615006) PMID:23252400 PMID:31584066
- SLC5A6: green, (biallelic; Developmental delay; epilepsy) PMID:31754459 PMID:27904971
- PRPF8: green, (monoallelic; Neurodevelopmental disorder MONDO:0700092, PRPF8-related; Retinitis pigmentosa 13 - MIM#600059) PMID:35543142
- HCN1: green, (monoallelic; Developmental and epileptic encephalopathy 24, MIM# 615871; Generalized epilepsy with febrile seizures plus, type 10, MIM# 618482) PMID:24747641 PMID:30351409
- EXT2: green, (biallelic; Seizures, scoliosis, and macrocephaly syndrome, MIM#616682)
- TIMM50: green, (biallelic; 3-methylglutaconic aciduria, type IX, MIM#617698) PMID:27573165 PMID:30190335
- TCEAL1: amber, (x-linked; Neurodevelopmental disorder with gait disturbance, dysmorphic facies and behavioral abnormalities, X-linked, MIM# 301094)
- ZMIZ1: amber, (monoallelic; Neurodevelopmental disorder with dysmorphic facies and distal skeletal anomalies MIM#618659)
- LAMC3: green, (biallelic; Cortical malformations, occipital, MIM#614115) PMID:33639934 PMID:21572413
- NEDD4L: green, (monoallelic; Periventricular nodular heterotopia 7, MIM#617201) PMID:28515470 PMID:23934111
- PAK3: amber, (x-linked; Intellectual developmental disorder, X-linked 30 (MIM#300558)) PMID:17853471 PMID:12884430
- NTRK2: green, (monoallelic; Epileptic encephalopathy, early infantile, 58, MIM#	617830) PMID:29100083
- GSS (glutathione synthetase): green, (biallelic; Glutathione synthetase deficiency, MIM# 266130)
- UBA5: green, (biallelic; Epileptic encephalopathy, early infantile, 44 (MIM#617132)) PMID:28965491 PMID:27545674
- ALDH7A1: green, (biallelic; Epilepsy, pyridoxine-dependent, MIM# 266100) PMID:33200442
- COL18A1: green, (biallelic; Knobloch syndrome, type 1, MIM# 267750) PMID:27259167 PMID:25456301
- CACNA1D: green, (monoallelic; Primary aldosteronism, seizures, and neurologic abnormalities MIM#615474) PMID:25620733 PMID:28472301
- SSPOP: green, (biallelic; Neurodevelopmental disorder, MONDO:0700092, SSPOP-related)
- SLC35A3: amber, (biallelic; Arthrogryposis, mental retardation, and seizures; OMIM #615553) PMID:28328131 PMID:24031089
- ESAM: green, (biallelic; Neurodevelopmental disorder with intracranial haemorrhage, seizures, and spasticity, MIM# 620371) PMID:36996813
- PTBP1 (polypyrimidine tract binding protein 1): red, (unknown)
- PIGH: green, (biallelic; Glycosylphosphatidylinositol biosynthesis defect 17, MIM# 618010) PMID:29573052 PMID:29603516
- KCNB1: green, (monoallelic; Epileptic encephalopathy, early infantile, 26, MIM# 616056) PMID:31600826 PMID:31513310
- VPS13A: green, (biallelic; Choreoacanthocytosis MIM#200150) PMID:26813249 PMID:30140251
- ALG14: green, (biallelic; intellectual developmental disorder with epilepsy, behavioral abnormalities, and coarse facies (IDDEBF), MIM#619031; Myopathy, epilepsy, and progressive cerebra)
- DIAPH1: green, (biallelic; Progressive microcephaly-seizures-cortical blindness-developmental delay syndrome, MONDO:0014714)
- CSMD3 (CUB and Sushi multiple domains 3): green, (biallelic; Epilepsy, MONDO:0005027, CSMD3-related)
- PCDH19: green, (other; Epileptic encephalopathy, early infantile, 9 300088; PCDH19-related epilepsy (early seizure onset, generalised or focused seizures)) PMID:18469813 PMID:30287595
- ALG11: green, (biallelic; Congenital disorder of glycosylation, type Ip, MIM# 613661) PMID:30676690
- ATN1 (atrophin 1): green, (monoallelic; Congenital hypotonia, epilepsy, developmental delay, and digital anomalies, MIM#618494) PMID:30827498
- NEUROD2: green, (monoallelic; Epileptic encephalopathy, early infantile, 72, MIM#	618374) PMID:30323019
- MINPP1: green, (biallelic; Pontocerebellar hypoplasia, type 16, MIM#	619527) PMID:33257696
- B4GAT1: amber, (biallelic; Muscular dystrophy-dystroglycanopathy (congenital with brain and eye anomalies), type A, 13 MIM#615287)
- ASXL3: green, (monoallelic; Bainbridge-Ropers syndrome, OMIM:615115) PMID:34436830
- PAK1: green, (monoallelic; Intellectual developmental disorder with macrocephaly, seizures, and speech delay (MIM 618158)) PMID:30290153 PMID:31504246
- NEU1: green, (biallelic; Sialidosis, type I/II MIM#256550) PMID:25401298 PMID:14517945
- PTF1A: amber, (biallelic; Pancreatic and cerebellar agenesis, MIM#609069) PMID:21749365 PMID:15543146
- RING1: green, (monoallelic; complex neurodevelopmental disorder, MONDO:0100038, RING1-related) PMID:29386386 PMID:41653922
- SLC38A3: green, (biallelic; Developmental and epileptic encephalopathy 102, MIM# 619881) PMID:34605855
- TNRC6A: red, (monoallelic; Epilepsy, familial adult myoclonic, 6 MIM#618074) PMID:33040085
- ACY1: green, (biallelic; Aminoacylase 1 deficiency, MIM# 609924)
- MT-TV (mitochondrially encoded tRNA valine): green, (mitochondrial; Mitochondrial disease (MONDO:0044970), MT-TV-related) PMID:9450773 PMID:12056939
- COX15: amber, (biallelic; Cardioencephalomyopathy, fatal infantile, due to cytochrome c oxidase deficiency 2; MIM#615119 and Leigh syndrome #256000) PMID:21412973 PMID:12474143
- DMXL2: green, (biallelic; Epileptic encephalopathy, early infantile, 81, MIM#	618663) PMID:31688942 PMID:30237576
- PRMT9: green, (biallelic; Neurodevelopmental disorder, MONDO:0700092, PRMT9-related) PMID:38561334 PMID:41260215
- SCO2: green, (biallelic; Mitochondrial complex IV deficiency, nuclear type 2, MIM# 604377)
- TAOK1: red, (monoallelic; Developmental delay with or without intellectual impairment or behavioral abnormalities MIM#619575)
- KIF1A: green, (monoallelic; NESCAV syndrome, MIM# 614255) PMID:21820098 PMID:28708278
- HEXB: green, (biallelic; Sandhoff disease, infantile, juvenile, and adult forms, MIM# 268800; MONDO:0010006)
- KCNQ3 (potassium voltage-gated channel subfamily Q member 3): green, (monoallelic; Seizures, benign neonatal, 2, MIM# 121201) PMID:33337327 PMID:25524373
- BRSK1: green, (monoallelic; Neurodevelopmental disorder, MONDO:0700092, BRSK1-related) PMID:41035394
- RNASET2: green, (biallelic; Leukoencephalopathy, cystic, without megalencephaly MIM#612951) PMID:31349848 PMID:19525954
- MBOAT7: green, (biallelic; intellectual disability MIM#617188) PMID:33335874 PMID:32645526
- PIDD1: green, (biallelic; Intellectual developmental disorder, autosomal recessive 75, with neuropsychiatric features and variant lissencephaly, MIM# 619827) PMID:28397838 PMID:29302074
- ZBTB18: green, (monoallelic; Mental retardation, autosomal dominant 22, MIM# 612337) PMID:29573576
- HDAC8: amber, (x-linked; Cornelia de Lange syndrome 5, MIM# 300882)
- KCNK4: green, (monoallelic; Facial dysmorphism, hypertrichosis, epilepsy, intellectual/developmental delay, and gingival overgrowth syndrome 618381) PMID:30290154
- VARS2: green, (biallelic; Combined oxidative phosphorylation deficiency 20, 615917; Epilepsy) PMID:27502409 PMID:29137650
- PPP3CA: green, (monoallelic; Developmental and epileptic encephalopathy 91, MIM#617711) PMID:29432562 PMID:32593294
- KCNA3: green, (monoallelic; Neurodevelopmental disorder, MONDO:0700092, KCNA3-related) PMID:37964487
- GLI3: green, (monoallelic; Pallister-Hall syndrome, MIM# 146510)
- COQ6: amber, (biallelic; Coenzyme Q10 deficiency, primary, 6, MIM#614650) PMID:21540551
- ZNHIT3: green, (biallelic; PEHO syndrome, MIM# 260565) PMID:28335020 PMID:28335020
- HCCS: amber, (other; Linear skin defects with multiple congenital anomalies 1, 309801) PMID:17033964
- ZNF335: green, (biallelic; Microcephaly 10, primary, autosomal recessive (MIM#615095)) PMID:23178126 PMID:27540107
- ZIC2: red, (monoallelic; Holoprosencephaly 5 MIM#609637)
- PSAT1: amber, (biallelic; Phosphoserine aminotransferase deficiency, MIM#610992) PMID:17436247 PMID:26610677
- PABPC1: green, (monoallelic; Neurodevelopmental disorder, PABPC1-related (MONDO#0700092)) PMID:35511136
- NAGLU: green, (biallelic; Mucopolysaccharidosis type IIIB (Sanfilippo B) - 252920; Seizures) PMID:34396902 PMID:25818867
- AFDN: red, (unknown; Epilepsy, MONDO:0015653)
- PIGU: amber, (biallelic; Glycosylphosphatidylinositol biosynthesis defect 21; OMIM #618590) PMID:31353022
- LARGE1: amber, (biallelic; Muscular dystrophy-dystroglycanopathy (congenital with brain and eye anomalies), type A, 6, MIM#613154; Muscular dystrophy-dystroglycanopathy (congenital with i)
- CRPPA: green, (biallelic; Muscular dystrophy-dystroglycanopathy (congenital with brain and eye anomalies), type A, 7, MIM#614643) PMID:28688748 PMID:30060766
- GAL (galanin and GMAP prepropeptide): red, (monoallelic; familial temporal lobe epilepsy 8 MONDO:0014650) PMID:25691535
- STARD9: amber, (biallelic; Syndromic disorder (MONDO:0002254), STARD9-related) PMID:41137852 PMID:28777490
- PPP2R1A: green, (monoallelic; Mental retardation, autosomal dominant 36, MIM#616362; Microcephaly-corpus callosum hypoplasia-intellectual disability-facial dysmorphism syndrome, MONDO:001460) PMID:26168268
- FOXJ3: amber, (monoallelic; Focal epilepsy, MONDO:0005384, FOXJ3-related) PMID:41803108
- FA2H: green, (biallelic; Spastic paraplegia 35, autosomal recessive, MIM#611026) PMID:29423566
- OSTC: red, (biallelic; Oligosaccharyltransferase complex-congenital disorders of glycosylation)
- FRA10AC1: amber, (biallelic; Neurodevelopmental disorder with growth retardation, dysmorphic facies, and corpus callosum abnormalities, MIM#	620113) PMID:34694367 PMID:35871492
- RNASEH2C: green, (biallelic; Aicardi-Goutieres syndrome 3 (MIM# 610329)) PMID:24183309 PMID:23322642
- EPB41L3: green, (biallelic; neurodevelopmental disorder with seizures, hypotonia, and brain imaging abnormalities MONDO:0030063) PMID:39292993
- GABRA6 (gamma-aminobutyric acid type A receptor subunit alpha6): red, (monoallelic; BFIE; CAE) PMID:29215089
- ALG10 (ALG10 alpha-1,2-glucosyltransferase): red, (biallelic; Congenital disorder of glycosylation, MONDO:0015286, ALG10-related) PMID:33798445
- HSD17B4: green, (biallelic; D-bifunctional protein deficiency, AR (MIM#261515); Perrault syndrome 1, AR (MIM#233400)) PMID:27790638
- OGDHL: green, (biallelic; Yoon-Bellen neurodevelopmental syndrome, MIM# 619701; Neurodevelopmental disorder featuring epilepsy, hearing loss, visual impairment, and ataxia) PMID:34800363
- RAC3: green, (monoallelic; Neurodevelopmental disorder with structural brain anomalies and dysmorphic facies, MIM#618577) PMID:35851598
- NHLRC1: green, (biallelic; Epilepsy, progressive myoclonic 2B (Lafora) 254780) PMID:21505799 PMID:12958597
- CC2D2A: green, (biallelic; Joubert syndrome 9, MIM#612285) PMID:18387594 PMID:18950740
- BAP1: green, (monoallelic; Kury-Isidor syndrome	, MIM#619762)
- HECTD1: green, (monoallelic; Neurodevelopmental disorder MONDO:0700092)
- CTSD (cathepsin D): green, (biallelic; Ceroid lipofuscinosis, neuronal, 10, MIM# 610127; MONDO:0012414) PMID:16685649 PMID:16670177
- AARS1: green, (biallelic; Epileptic encephalopathy, early infantile, 29, MIM# 616339) PMID:28493438 PMID:25817015
- ATP6V1B2: green, (monoallelic; Epileptic encephalopathy; Intellectual Disability) PMID:31655144 PMID:32934366
- HLCS: green, (biallelic; Holocarboxylase synthetase deficiency, MIM# 253270) PMID:10190325
- MADD: green, (biallelic; DEEAH syndrome, MIM#619004 (Developmental Delay With Endocrine, Exocrine, Autonomic, and Hematologic Abnormalities); Neurodevelopmental disorder with dysmorphic) PMID:28940097 PMID:29302074
- NDUFS4: green, (biallelic; Mitochondrial complex I deficiency, nuclear type 1 - MIM#252010) PMID:11181577 PMID:11165261
- KCND2 (potassium voltage-gated channel subfamily D member 2): green, (monoallelic; Neurodevelopmental disorder MONDO:0700092, KCND2-related) PMID:24501278 PMID:16934482
- PIGN (phosphatidylinositol glycan anchor biosynthesis class N): green, (biallelic; Multiple congenital anomalies-hypotonia-seizures syndrome 1, MIM# 614080, MONDO:0013563) PMID:21493957 PMID:24253414
- CNPY3: green, (biallelic; Epileptic encephalopathy, early infantile, 60 (MIM 617929)) PMID:29394991 PMID:30237576
- CRADD: green, (biallelic; Intellectual developmental disorder, autosomal recessive 34, with variant lissencephaly, MIM# 614499) PMID:30914828
- ANO4: green, (monoallelic; neurodevelopmental disorder MONDO:0700092, ANO4-related) PMID:38744284
- SART3: green, (biallelic; Neurodevelopmental disorder (MONDO#0700092), SART3-related; 46,XY disorder of sex development (MONDO:0020040), SART3-related)
- NDUFA10: red, (biallelic; Mitochondrial complex I deficiency, nuclear type 22 - MIM#618243) PMID:21150889 PMID:26741492

Panel: Genetic Epilepsy
This panel was used by the Australian Genomics Epilepsy Flagship and is a consensus panel used and maintained by VCGS and RMH. This panel has been compared with the Genomics England Genetic Epilepsy panel and all discrepancies have been resolved, with reciprocal reviews provided to Genomics England, Feb 2020. The panel includes genes causing syndromic and metabolic conditions where epilepsy is a prominent and/or common feature. If clinical features suggestive of a metabolic or other multi-system disorder are present, we recommend also applying the other clinically relevant panels (e.g. mitochondrial). This is a consensus panel for the Gene-STEPs study (International Precision Child Health Partnership).
Parent terms: is a Neurology and neurodevelopmental disorders
